alpha-mannosidase activity
Dictyostelium discoideum, Gene Ontology annotations

Catalysis of the hydrolysis of terminal, non-reducing alpha-D-mannose residues in alpha-D-mannosides.

Identifier: GO:0004559
Parent terms: is a mannosidase activity
Child terms with annotated genes: mannosyl-oligosaccharide mannosidase activity (6)
Aspect: molecular function
Evidence codes: IBA biological aspect of ancestor; IDA direct assay; IEA electronic annotation

Genes annotated directly (2):
- DDB_G0277051 (glycoside hydrolase family 47 protein): enables, IBA
- manA (hypothetical protein): enables, IDA PMID:1033886; IEA; IBA

Genes annotated directly: enables, IEA; IBA (6):
- manD (hypothetical protein)
- manF (hypothetical protein)
- manC (hypothetical protein)
- manG (hypothetical protein)
- manE (hypothetical protein)
- manB (hypothetical protein)

Further genes annotated to more specific terms (5):
DDB_G0268754 DDB_G0284391 DDB_G0284393 DDB_G0284395 DDB_G0292918
